Organism: Rattus norvegicus
Source: miEAA, GO Annotations indirect mature

microRNAs (6):
rno-miR-139-5p, rno-miR-132-3p, rno-miR-7a-5p, rno-miR-7b, rno-miR-133a-3p, rno-miR-181a-5p

microRNA set: cellular response to zinc ion (GO:0071294)
